ZNF85 (zinc finger protein 85)
Homo sapiens, ChEA3 tissue library, retina

Content: genes co-expressed with the factor in samples of this tissue

Co-expressed genes (300):
ZNF100, ZNF726, ZNF765, ZNF93, ZNF430, RTKN2, ZNF486, ZNF431, SLC25A40, CHRNA7, KRABD5, ZNF530, ZNF826P, RSPRY1, ZNF273, FSD2, ALG9, POLR1HASP, ZNF286B, ZNF714, ZNF788P, ZNF850, PPHLN1, DRC8, FAM111B,
ZDHHC15, ARL10, ZC3H8, MMS22L, PPIP5K2, ZNF492, ZNF493, C15orf40, MTERF1, CEP43, AC024560.3, ZNF814, XRCC2, ZNF891, ADAT2, TVP23A, DNAH11, KCNK10, FIRRM, RP11-313J2.1, PLCXD1, PAK1, ZNF43, FGF13, FAM227A,
GSDMB, LINC02210, SFXN2, PINLYP, GOLGA2P5, DUSP11, SEPTIN7P2, ZNF66, ZNF471, B3GNT5, TPTE2P6, HEMK2, CLEC2D, SERTAD4BP, ZNF542P, SLC1A6, GATAD1, ODF2L, ZNF37BP, ZNHIT3, ZNF829, ZNF224, ZSCAN30, GTF2H2, TCEANC2,
ZBTB8B, ZNF200, ACBD7, CSPG4P12, ZKSCAN3, ZNF429, ZNF285, LRRC37A9P, PTGES3L, LINS1, PGBD2, PUS7L, RP11-226E21.4, ZNF419, PAXIP1, ZNF766, ZNF506, CCDC90B, ZNF599, PDE3B, TEX10, ZNF529, KATNAL2, PDE1B, CMC2,
ZNF445, CCDC150, CIBAR2, TPM3P9, RP11-18B16.1, ZNF225, ZNF527, CRYBB2P1, DZANK1, ZNF562, ZNF257, SRD5A1, ZNF169, GOLGA8J, ARHGAP15, SFT2D2, TBC1D7, S100PBP, RP11-47I22.4, ICE2, RAD51D, LINC00680, ZNF793, DRAXIN, PACRGL,
ZNF333, TRPM8, USP33, DNAJC10, PDE10A, GK5, SIMC1, FAM241A, ZNF675, TMEM45A, AR, PAICSP2, BLOC1S6, TFAP4, ZNF383, LTO1, FMO5, GINS3, C2orf92, CCDC169, ZNF382, CRLF3, ANGPT4, SCN11A, THAP6,
ZNF813, RPP14, ZNF546, RP11-536C10.3, CTD-2623N2.3, MIPOL1, RP5-1063M23.3, GCNT2, TPTE2P2, ENTPD1, ARHGAP28, WDR3, SPATA6L, ZNF774, KCNV1, HTN1, C4orf17, RP11-646I6.3, ZNF426, TPTEP1, BMS1P17, SPP2, RP11-749H20.3, KPNA5, ZNF480,
TPRXL, INTU, RPAP2, ZNF583, HEMK1, ORC4, EFCAB5, KLF8, TPCN2, HLA-DQA1, NBPF9, ZNF114, HLA-L, FSIP2, ZNF19, FRK, PRDM7, FAF2P1, DHODH, AP002962.1, GADL1, ADCY10, MAB21L4, ZNF280D, LGALS14,
INO80C, TTC34, CEP78, GPR137C, AKR1B15, EFHC1, ERI1, ZNF557, PATE4, MRPL42, MORC4, FLVCR1, SLC18A1, ZNF101, RP11-455G16.1, ZNF439, RBM28, NPAP1, HEMGN, NELL1, ZNF519, ZNF26, B4GALNT2, RP1-274L7.4, NEDD4,
ZNF347, SULT1B1, EPPIN, ATP6V0A2, DDX4, MEIOC, RPS4XP5, TBC1D8B, CMSS1, PCDHA4, AC008565.1, EPS15P1, KLRD1, MAB21L3, RP5-1198O20.5, CHRM5, TAMM41, ASB3, RDH16, KIAA1328, HERC2P9, CCDC30, THUMPD1, MOBP, SLC27A5,
ZBTB8A, EFCAB3, NUDT16L2P, LCLAT1, OR2T27, POC1B, CEP152, HTN3, EFCAB12, CTD-2311M21.2, SLFN12L, TTL, FCRL5, CYP2C9, NOPCHAP1, RP11-10O17.1, SEPTIN14, ZNF785, ASTN2, RPS6KA5, HOOK3, MTCO1P51, CFAP107, RP11-169L17.3, HNRNPA1P54,
TEX35, ELOC, AC008072.1, SPN, ZNF334, MOSPD2, CYB5R4, ZC3H11D, NOX5, MGAM, SSX2, MTND1P28, CYP4F8, CYB5R5, MTND4P8, TESPA1, XAF1, CFTR, TMCO5B, ADGRF5P1, DNAH8, CTD-2542C24.2, ATP9B, RP11-167N24.3, GFI1B
